Organism: Danio rerio
Source: Alliance of Genome Resources disease annotations
Evidence codes: IEA electronic annotation

Associated genes (1):
- kcnj5 (potassium inwardly rectifying channel subfamily J member 5): implicated via orthology, IEA based on KCNJ5 (Hsa)

Disease: long QT syndrome 13
A long QT syndrome that has material basis in dominant inheritance of mutation in the KCNJ5 gene on chromosome 11q24.3.
Identifier: DOID:0110654
Synonyms: LQT13
Parent terms: is a autosomal dominant disease; is a long QT syndrome
